Organism: Rattus norvegicus
Source: Gene Ontology annotations
Aspect: molecular function
Evidence codes: IBA biological aspect of ancestor; IEA electronic annotation; ISO sequence orthology

Genes annotated directly (2):
- Vnn1 (vanin 1): enables, IEA; IBA; ISO
- Vnn3 (vanin 3): enables, IBA; IEA; ISO

GO term: pantetheine hydrolase activity
Catalysis of the reaction: (R)-pantetheine + H2O = (R)-pantothenate + cysteamine.
Identifier: GO:0017159
Parent terms: is a hydrolase activity, acting on carbon-nitrogen (but not peptide) bonds, in linear amides
